Organism: Mus musculus (genes given as human orthologs)
Source: Harmonizome dataset MPO Gene-Phenotype Associations
Set type: phenotype
Association: gene-phenotype associations from phenotyping studies of knockout mice
Measurement: association by various assays depending on phenotype

Genes (19):
ARTN, BAX, BCL2, CREB1, DUSP1, EGLN3, ERBB3, FFAR3, GDNF, GFRA3, HRK, MAGED1, NGF, NTF3, NTRK1, PDS5B, PHOX2A, RET, SOX10

Gene list: abnormal superior cervical ganglion morphology
any structural anomaly of the group of neurons that is the largest of the sympathetic trunk; normally lies at the base of the skull and innervates the head and neck (Mammalian Phenotype Ontology, MP_0001011)
Link: http://www.informatics.jax.org/searches/Phat.cgi?id=MP:0001011
